GO term: XPC complex
Organism: Gallus gallus
Source: Gene Ontology annotations
Aspect: cellular component
Evidence codes: IBA biological aspect of ancestor; IEA electronic annotation
A nucleotide-excision repair complex that is involved in damage sensing during global genome nucleotide excision repair (GG-NER). It is part of the pre-incision (or initial recognition) complex bound to sites of DNA damage. In human, it is composed of XPC, RAD23B and CETN2.
Identifier: GO:0071942
Parent terms: is a nucleotide-excision repair complex

Genes annotated directly (2):
- RAD23B (RAD23 homolog B, nucleotide excision repair protein): part of, IEA
- XPC (XPC complex subunit, DNA damage recognition and repair factor): part of, IBA; IEA
